succinyl-CoA catabolic process
Sus scrofa, Gene Ontology annotations

The chemical reactions and pathways resulting in the breakdown of succinyl-CoA.

Identifier: GO:1901289
Synonyms: succinyl-CoA breakdown; succinyl-CoA catabolism; succinyl-CoA degradation
Parent terms: is a succinyl-CoA metabolic process; is a sulfur compound catabolic process; is a purine-containing compound catabolic process; is a nucleoside phosphate catabolic process
Aspect: biological process
Evidence codes: IEA electronic annotation

Genes annotated directly (3):
- NUDT7 (nudix hydrolase 7): involved in, IEA
- NUDT8 (nudix hydrolase 8): involved in, IEA
- NUDT19 (nudix hydrolase 19): involved in, IEA
